Structure: ABpraapa
Species: Caenorhabditis elegans
Database: Alliance of Genome Resources curated wild-type expression
Description: embryonic cell
Identifier: WBbt:0006302
Parent terms: is a embryonic cell

Genes expressed here (5):
- elt-6 (Transcription factor elt-6): (Nematoda Life Stage, in situ reporter) PMID:11532911
- pes-1 (Forkhead box protein pes-1): (Nematoda Life Stage, in situ reporter) PMID:8162851
- ten-1 (EGF-like domain-containing protein;Teneurin-1;Tox-GHH domain-containing protein): (Nematoda Life Stage, in situ reporter) PMID:15936327
- egl-18 (Putative transcription factor egl-18): (Nematoda Life Stage, in situ reporter) PMID:11532911
- hlh-2 (Helix-loop-helix protein hlh-2): (Nematoda Life Stage, immunohistochemistry) PMID:9187144
